Organism: Mus musculus
Source: miEAA, GO Annotations indirect mature

microRNAs (1):
- mmu-miR-26a-5p

microRNA set: acireductone dioxygenase [iron(II)-requiring] activity (GO:0010309)
